# Signaling by NOTCH1 HD+PEST Domain Mutants in Cancer

Organism: Homo sapiens
Source: Harmonizome dataset Reactome Pathways 2014
Set type: pathway

Genes (72):
ADAM10, ADAM17, APH1A, APH1B, ARRB1, ARRB2, CCNC, CDK8, CNTN1, CREBBP, CUL1, DLK1, DLL1, DLL4, DNER, DTX1, DTX2, DTX4, EP300, FBXW7, HDAC1, HDAC10, HDAC11, HDAC2, HDAC3,
HDAC4, HDAC5, HDAC6, HDAC7, HDAC8, HDAC9, HES1, HES5, HEY1, HEY2, HEYL, HIF1A, ITCH, JAG1, JAG2, KAT2A, KAT2B, MAML1, MAML2, MAML3, MAMLD1, MIB1, MIB2, MYC, NCOR1,
NCOR2, NCSTN, NEURL1, NEURL1B, NOTCH1, NUMB, PSEN2, PSENEN, RBPJ, RBX1, RPS27A, SKP1, SNW1, TBL1X, TBL1XR1, TLE1, TLE2, TLE3, TLE4, UBA52, UBB, UBC

Link: http://www.reactome.org/PathwayBrowser/#/R-HSA-2894858
